Gene set: Insulin-like growth factor-binding protein, IGFBP
Species: Homo sapiens
Database: Harmonizome dataset InterPro Predicted Protein Domain Annotations
Link: https://www.ebi.ac.uk/interpro/entry/IPR000867
Set type: protein domain
Association: protein-protein domain associations by sequence similarity to domain signatures
Measurement: association by computational motif search

Genes (20):
CCN6, IGFBPL1, IGFBP4, CRIM1, IGFBP3, IGFBP1, HTRA4, CCN4, IGFBP2, IGFBP6, CCN5, ESM1, IGFBP5, IGFBP7, CCN3, CCN1, CCN2, HTRA1, HTRA3, KAZALD1
